# muscle cell of metathoracic dorsal oblique muscle 2

Organism: Drosophila melanogaster
Source: FlyBase phenotype annotations (phenotypic class, or the anatomical structure affected)

Any muscle cell (FBbt:00005074) that is part of some metathoracic dorsal oblique muscle 2 (FBbt:00058395).

Genes whose perturbation gives this phenotype (2):
- Dr (Drop): Dr<Δ68> PMID:9486795
- numb (numb): numb<1> PMID:12756185

Identifier: FBbt:00000564
Synonyms: muscle cell of metathoracic dorsal external oblique muscle 2; T3 deo2 cell; T3 DO2 cell
Parent terms: is a metathoracic dorsal oblique muscle cell; is a muscle cell of dorsal oblique muscle 2; part of metathoracic dorsal oblique muscle 2
